Organism: Mus musculus
Source: Mouse Genome Informatics, Mammalian Phenotype annotations of single-gene genotypes

Genes whose perturbation gives this phenotype (5):
- Gbx2 (gastrulation brain homeobox 2): Gbx2<tm1.1Mrt>/Gbx2<tm1.1Mrt> PMID:15996652
- Pofut2 (protein O-fucosyltransferase 2): Pofut2<Gt(RST434)Byg>/Pofut2<Gt(RST434)Byg> PMID:20637190
- Rasip1 (Ras interacting protein 1): Rasip1<tm1.1Oncl>/Rasip1<tm1.1Oncl> PMID:21396893
- Tgfb1 (transforming growth factor, beta 1): Tgfb1<tm1N>/Tgfb1<tm1N> PMID:7600998
- Vegfa (vascular endothelial growth factor A): Vegfa<tm1Dco>/Vegfa<tm1Dco> PMID:8602241

Phenotype: abnormal vascular endothelial cell differentiation
anomaly in the process whereby a relatively unspecialized cell acquires specialized features of an endothelial cell
Identifier: MP:0003543
Parent terms: is a abnormal vascular endothelial cell development; is a abnormal cell differentiation
